Disease: KRT1-related nonepidermolytic palmoplantar keratoderma
Species: Homo sapiens
Database: Rat Genome Database disease ontology annotations
Description: A nonepidermolytic palmoplantar keratoderma that has material basis in heterozygous mutation in the KRT1 gene on chromosome 12q13.13.
Identifier: DOID:0070550
Synonyms: KRT1-related NEPPK
Parent terms: is a nonepidermolytic palmoplantar keratoderma
Evidence codes: IAGP association of genotype and phenotype

Genes annotated directly (1):
- KRT1 (keratin 1): IAGP from OMIM
